Organism: Caenorhabditis elegans
Source: WormEnrichr library Coexpression Predicted GO Biological Process 2018
Set type: genes predicted for the term from their co-expression with genes already linked to it

Genes (111):
nsy-1, elt-1, tsp-21, hel-1, mab-20, pqn-80, fox-1, epc-1, ztf-11, ten-1, bet-1, xnp-1, hlh-14, dgn-1, dpy-22, cdt-1, ceh-38, cyd-1, C56E6.2, ebax-1, efn-4, let-418, emb-5, cnt-2, tam-1,
let-502, Y105C5A.1, cec-4, gei-4, ceh-13, mtm-3, pap-1, mel-11, F33H2.3, hst-6, bra-1, cdk-4, sdn-1, cya-1, mbk-2, sur-2, cfz-2, exc-4, cdl-1, let-526, ric-8, kle-2, hmg-1.2, zen-4, atg-2,
wnk-1, sax-3, ceh-20, swan-1, pbrm-1, plr-1, hmr-1, mcm-7, grdn-1, nono-1, alg-2, lsy-2, lin-66, hcp-6, ced-11, pkn-1, afd-1, arr-1, ceh-27, noca-1, mig-14, dpy-27, chd-3, nrde-3, capg-1,
eya-1, dpff-1, cbp-1, lsy-12, lin-40, asd-1, hlh-2, smk-1, dhhc-1, epg-7, sex-1, K11G12.6, rnst-2, mig-13, cdc-25.2, cdc-14, egl-27, cdh-4, pha-4, lin-35, lin-12, unc-84, mec-8, hmg-1.1, cht-1,
let-19, hmp-1, spat-3, cam-1, sdc-1, top-1, F14B4.1, ubc-3, coh-1, vab-1, scc-3

Gene set: endoderm development (GO:0007492)
